Set: 18405367-Table2a
Species: Homo sapiens
Database: Harmonizome dataset GeneSigDB Published Gene Signatures
Study: PMID:18405367
Link: http://genesigdb.org/genesigdb/signaturedetail.jsp?signatureId=18405367-Table2a
Set type: PubMedID
Association: gene-PubMedID associations by PubMedID of publication reporting gene signature
Measurement: association by data aggregation

Genes (52):
ACSL3, ACSL4, AKR1C1, AREG, ARHGAP6, BASP1, BDNF, BMP6, CASK, CDK5RAP2, CLCN3, CTTN, EPHA4, ETV1, FASN, FGF7, FKBP7, GABARAPL1, GALNT15, GCLM, GFPT2, GOLT1B, GRIA3, IGFBP4, ITM2B,
KCNG1, KCNJ15, KCNJ2, KCNJ8, KCNK1, LAMA3, LRP8, LYNX1, MOXD1, NEGR1, NETO2, NRP2, PCSK1, PDE4B, PENK, PLD1, PMCH, SFRP1, SLC16A4, SLC16A6, SLC22A17, SLC7A8, SMPD1, SNCAIP, SOCS2,
SYNCRIP, SYTL4
